histone H4K16ac reader activity
Macaca mulatta, Gene Ontology annotations

A histone reader that recognizes a histone H4 acetylated at lysine 16.

Identifier: GO:0140046
Parent terms: is a histone H4 reader activity
Aspect: molecular function
Evidence codes: IBA biological aspect of ancestor; IEA electronic annotation

Genes annotated directly (2):
- MSL3 (MSL complex subunit 3): enables, IBA; IEA
- TAF1 (TATA-box binding protein associated factor 1): enables, IEA
